Organism: Rattus norvegicus
Source: Alliance of Genome Resources disease annotations
Evidence codes: IEA electronic annotation

Associated genes (1):
- Lmx1a (LIM homeobox transcription factor 1 alpha): implicated via orthology, IEA based on LMX1A (Hsa)

Disease: autosomal dominant nonsyndromic deafness 7
An autosomal dominant nonsyndromic deafness that is characterized by progressive high-tone hearing loss and has material basis in variation in the chromosome region 1q21-q23.
Identifier: DOID:0110591
Synonyms: autosomal dominant deafness 7; AUTOSOMAL DOMINANT NONSYNDROMIC HEARING LOSS 7; DFNA7; LMX1A-RELATED CONDITION; LMX1A-RELATED DISORDERS
Parent terms: is a autosomal dominant nonsyndromic deafness
